PMC10243915-uxad037 Suppl Supplementary Table S1B-Table s3b.pdf-54-ZNF615 ZNF615
Homo sapiens, Enrichr library Rummagene transcription factors

Study: PMC10243915
Set type: gene sets mined from supplementary tables of open-access papers
Resource: https://rummagene.com/

Genes (36):
ADGRE2, ADGRE5, AHI1, ANAPC16, ASPNAT, BCAP31, CIAO3, CIAPIN1, COX7A2L, DMBT1, EIF5A2, EVC, GOPC, GXYLT1, HDGFL2, IFT43, ISCA2, KIAA1958, LMBRD2, MTM1, NOL6, PHKG2, PLCG2, PTPN2, RIOK2,
SART1, SLC17A9, SLC44A2, TMEM237, TNFAIP6, TTC7A, TTI1, XAF1, XKR8, ZMAT1, ZNHIT1
